# spherical high-density lipoprotein particle

Organism: Homo sapiens
Source: Harmonizome dataset GO Cellular Component Annotations 2015
Set type: cellular component

A mature high-density lipoprotein (HDL) particle, converted from discoidal HDL particles following the esterification of cholesterol in the particle by phosphatidylcholine-sterol O-acyltransferase (lecithin cholesterol acyltransferase; LCAT). (Gene Ontology, GO_0034366)

Genes (8):
APOA2, HPR, CLU, APOM, APOA1, APOC3, APOC2, PON1

Link: http://amigo.geneontology.org/amigo/term/GO:0034366
